Organism: Homo sapiens
Source: DisGeNET, all sources
Class: Neoplastic Process

Score below 0.1, mostly text-mined (10):
AFP RND3 EGFR GPT KRT19 EIF2AK2 THY1 NHERF1 CTCFL MIR200A

Disease: Satellite Nodule
UMLS: C1710016
